Gene list: Large Intestine-intestinal Crypt Stem Cell
Species: Homo sapiens
Database: Enrichr library Tabula Sapiens
Set type: marker genes of a cell type
Resource: https://tabula-sapiens-portal.ds.czbiohub.org/

Genes (100):
ACTG1, CLDN3, CLDN4, EEF1A1, EEF1B2, FAU, FOS, FTH1, FTL, HSP90AA1, HSP90AB1, HSPA1A, JUN, JUND, KLF6, KRT8, LGALS4, MT-ATP6, MT-CO1, MT-CO2, MT-CO3, MT-CYB, MT-ND1, MT-ND2, MT-ND3,
MT-ND4, NACA, PHGR1, PIGR, PRDX5, PTMA, RACK1, RPL10A, RPL11, RPL12, RPL13A, RPL14, RPL15, RPL18, RPL18A, RPL19, RPL21, RPL23A, RPL26, RPL27A, RPL28, RPL29, RPL3, RPL30, RPL31,
RPL32, RPL34, RPL35, RPL35A, RPL36, RPL37, RPL37A, RPL38, RPL39, RPL41, RPL5, RPL6, RPL7A, RPL8, RPL9, RPLP0, RPLP1, RPLP2, RPS11, RPS13, RPS14, RPS15, RPS15A, RPS16, RPS18,
RPS19, RPS2, RPS20, RPS21, RPS23, RPS24, RPS25, RPS26, RPS27, RPS27A, RPS28, RPS29, RPS3, RPS3A, RPS4X, RPS5, RPS6, RPS7, RPS8, RPS9, RPSA, TMSB10, TMSB4X, TPT1, TSPAN8
